Organism: Schizosaccharomyces pombe
Source: Gene Ontology annotations
Aspect: biological process
Further genes annotated only to more specific terms: 314
Evidence codes: IEA electronic annotation

Genes annotated directly (1):
- hxk1 (hexokinase 1): involved in, IEA

GO term: organophosphate metabolic process
The chemical reactions and pathways involving organophosphates, any phosphate-containing organic compound.
Identifier: GO:0019637
Synonyms: organophosphate metabolism
Parent terms: is a phosphorus metabolic process
Child terms with annotated genes: fructose 6-phosphate metabolic process (1); fructose 2,6-bisphosphate metabolic process (4); phospholipid metabolic process (118); nucleoside phosphate metabolic process (177); glyceraldehyde-3-phosphate metabolic process (6); ribose phosphate metabolic process (77); fructose 1,6-bisphosphate metabolic process (1); beta-D-galactose catabolic process via UDP-galactose, Leloir pathway (4); thiamine diphosphate metabolic process (6); pyridoxal 5'-phosphate metabolic process (5); inositol phosphate metabolic process (8); organophosphate catabolic process (48); glucose 6-phosphate metabolic process (14); alditol phosphate metabolic process (3); organophosphate biosynthetic process (217)
